# Mineralocorticoid biosynthesis

Organism: Homo sapiens
Source: Harmonizome dataset WikiPathways Pathways 2024
Set type: pathway
Association: protein-pathway associations from curated pathways
Measurement: association by literature curation

Genes (14):
- AKR1C1 (aldo-keto reductase family 1 member C1)
- AKR1C2 (aldo-keto reductase family 1 member C2)
- AKR1C3 (aldo-keto reductase family 1 member C3)
- AKR1C4 (aldo-keto reductase family 1 member C4)
- AKR1D1 (aldo-keto reductase family 1 member D1)
- CYP11B1 (cytochrome P450 family 11 subfamily B member 1)
- CYP11B2 (cytochrome P450 family 11 subfamily B member 2)
- CYP21A2 (cytochrome P450 family 21 subfamily A member 2)
- HSD11B1 (hydroxysteroid 11-beta dehydrogenase 1)
- HSD11B2 (hydroxysteroid 11-beta dehydrogenase 2)
- SRD5A1 (steroid 5 alpha-reductase 1)
- SRD5A2 (steroid 5 alpha-reductase 2)
- UGT1A10 (UDP glucuronosyltransferase family 1 member A10)
- UGT2B7 (UDP glucuronosyltransferase family 2 member B7)

Link: https://www.wikipathways.org/pathways/WP5279.html
